Attention Deficit-Hyperactivity Disorder 8
Homo sapiens, Rat Genome Database disease ontology annotations

Identifier: DOID:9000019
Synonyms: ADHD8
Parent terms: is a attention deficit hyperactivity disorder
Evidence codes: IAGP association of genotype and phenotype

Genes annotated directly (1):
- CDH2 (cadherin 2): IAGP from OMIM
